microRNA set: DNAL1
Species: Homo sapiens
Database: miEAA, miRTarBase mature

microRNAs (165):
hsa-let-7a-5p, hsa-let-7b-5p, hsa-let-7c-5p, hsa-let-7d-5p, hsa-let-7e-5p, hsa-let-7f-5p, hsa-let-7g-5p, hsa-let-7i-5p, hsa-miR-106a-5p, hsa-miR-106b-5p, hsa-miR-1227-3p, hsa-miR-1234-3p, hsa-miR-1244, hsa-miR-1247-3p, hsa-miR-1273h-5p, hsa-miR-1289, hsa-miR-1302, hsa-miR-139-3p, hsa-miR-149-3p, hsa-miR-150-5p, hsa-miR-154-5p, hsa-miR-17-5p, hsa-miR-1827, hsa-miR-186-3p, hsa-miR-1910-3p,
hsa-miR-192-5p, hsa-miR-194-5p, hsa-miR-1976, hsa-miR-20a-5p, hsa-miR-20b-5p, hsa-miR-212-5p, hsa-miR-214-5p, hsa-miR-217-5p, hsa-miR-219b-3p, hsa-miR-298, hsa-miR-299-3p, hsa-miR-302a-3p, hsa-miR-302b-3p, hsa-miR-302c-3p, hsa-miR-302d-3p, hsa-miR-302e, hsa-miR-302f, hsa-miR-30b-3p, hsa-miR-30c-1-3p, hsa-miR-30c-2-3p, hsa-miR-3122, hsa-miR-3135a, hsa-miR-3160-3p, hsa-miR-3189-3p, hsa-miR-3198,
hsa-miR-3199, hsa-miR-324-5p, hsa-miR-329-3p, hsa-miR-34b-3p, hsa-miR-3529-5p, hsa-miR-3612, hsa-miR-362-3p, hsa-miR-365a-5p, hsa-miR-365b-5p, hsa-miR-3689a-3p, hsa-miR-3689b-3p, hsa-miR-3689c, hsa-miR-3689d, hsa-miR-372-3p, hsa-miR-373-3p, hsa-miR-377-5p, hsa-miR-379-5p, hsa-miR-383-3p, hsa-miR-3913-5p, hsa-miR-4252, hsa-miR-4259, hsa-miR-4265, hsa-miR-4294, hsa-miR-4296, hsa-miR-4298,
hsa-miR-4309, hsa-miR-4322, hsa-miR-4425, hsa-miR-4451, hsa-miR-4458, hsa-miR-4487, hsa-miR-4500, hsa-miR-450a-1-3p, hsa-miR-455-3p, hsa-miR-4650-3p, hsa-miR-4703-3p, hsa-miR-4707-3p, hsa-miR-4715-5p, hsa-miR-4722-3p, hsa-miR-4728-5p, hsa-miR-4731-5p, hsa-miR-4740-3p, hsa-miR-4793-3p, hsa-miR-4802-5p, hsa-miR-5011-3p, hsa-miR-508-5p, hsa-miR-512-3p, hsa-miR-5186, hsa-miR-5187-5p, hsa-miR-519d-3p,
hsa-miR-520a-3p, hsa-miR-520b-3p, hsa-miR-520c-3p, hsa-miR-520d-3p, hsa-miR-520e-3p, hsa-miR-520g-3p, hsa-miR-520h, hsa-miR-526b-3p, hsa-miR-548at-5p, hsa-miR-548av-3p, hsa-miR-550b-2-5p, hsa-miR-5579-5p, hsa-miR-558, hsa-miR-5583-3p, hsa-miR-5589-5p, hsa-miR-580-5p, hsa-miR-602, hsa-miR-6086, hsa-miR-6089, hsa-miR-6134, hsa-miR-619-5p, hsa-miR-6499-3p, hsa-miR-650, hsa-miR-6506-5p, hsa-miR-6511a-5p,
hsa-miR-6512-3p, hsa-miR-6513-5p, hsa-miR-6514-3p, hsa-miR-6514-5p, hsa-miR-6516-5p, hsa-miR-6720-5p, hsa-miR-6721-5p, hsa-miR-6727-3p, hsa-miR-6728-5p, hsa-miR-6744-5p, hsa-miR-6746-5p, hsa-miR-6747-3p, hsa-miR-6758-5p, hsa-miR-6767-3p, hsa-miR-6779-5p, hsa-miR-6780a-5p, hsa-miR-6785-5p, hsa-miR-6788-5p, hsa-miR-6799-5p, hsa-miR-6807-3p, hsa-miR-6811-3p, hsa-miR-6847-3p, hsa-miR-6849-3p, hsa-miR-6851-5p, hsa-miR-6856-5p,
hsa-miR-6880-5p, hsa-miR-6883-5p, hsa-miR-7106-5p, hsa-miR-7107-5p, hsa-miR-766-3p, hsa-miR-7703, hsa-miR-7847-3p, hsa-miR-7977, hsa-miR-8052, hsa-miR-8064, hsa-miR-8076, hsa-miR-8485, hsa-miR-887-5p, hsa-miR-93-5p, hsa-miR-98-5p
